Organism: Homo sapiens
Source: miEAA, NPInter mature

microRNAs (7):
- hsa-miR-141-3p
- hsa-miR-200a-5p
- hsa-miR-216a-3p
- hsa-miR-362-5p
- hsa-miR-500b-5p
- hsa-miR-6835-3p
- hsa-miR-7-2-3p

microRNA set: NONHSAG040252
